Gene list: hsa-miR-4451
Species: Homo sapiens
Database: Harmonizome dataset TargetScan Predicted Conserved microRNA Targets
Link: http://www.targetscan.org/cgi-bin/targetscan/vert_70/targetscan.cgi?mirg=hsa-miR-4451
Set type: microRNA
Association: target gene-microRNA associations predicted using conserved miRNA seed sequences
Measurement: association by computational motif search

Genes (129):
TAF11 LZTS3 GRIP1 YBX1 TNFSF8 TYW5 YWHAG WDR55 MACF1 ELOA RBM14 BAZ2B AFF2 SDCBP2 ST8SIA1 APPL2 SOX6 AGAP1 SRRM4 SPRYD4 ARID3B UBAP2L DNAJA2 CAP1 CPEB1
CPA4 UBE2G1 GLRX ZNF641 BEGAIN ADAMTSL1 CDH23 RNF20 GJC1 FLI1 ACVR2B MAP3K2 PDPK1 FLT3LG RNF24 PLEKHG6 NUP98 BZW2 TNFSF9 RGS16 ARL4D TARBP2 PDE2A TXLNG UBE2Q1
PRR15L NPHP3 WASL ELMOD2 MBNL3 ZFHX4 NHLRC1 TOMM20 CCDC71L TBC1D15 APBB3 LUC7L3 LRRC8C CALHM1 FOXF2 LINGO2 KLHL23 PHOSPHO2-KLHL23 TMEM86A CCNYL1 HLCS EHMT1 HSPA5 HPCAL4 ARFGEF2
MAP3K1 SMUG1 E2F2 EPX PDE12 RALBP1 SLAMF6 SPATA6L CLASP2 OLFM3 ZFAND5 MDFI TNRC6B PCGF5 PDGFB PLD3 CBX5 NCOA3 RAB15 ARRB1 H3-3B MAPKBP1 USP46 NLK UNC5D
ARHGEF17 APBB2 MYLK4 UNC5C SMAD2 CBL MTMR2 RAB40C CBFA2T3 AAK1 KCNC1 PRICKLE2 MTDH CCNT2 RAPH1 PGM2L1 RUNX1T1 CUX1 ALPK3 SMAD4 CASK HYCC2 NFIA CSRNP3 NYNRIN
NFAT5 TBC1D30 TOB2 ANKFY1
